# Open Bite

Organism: Homo sapiens
Source: Enrichr library DisGeNET
Set type: genes associated with a disease
Resource: https://www.disgenet.org

Genes (28):
- BAZ1B (bromodomain adjacent to zinc finger domain 1B)
- BRAF (B-Raf proto-oncogene, serine/threonine kinase)
- CLIP2 (CAP-Gly domain containing linker protein 2)
- CUL4B (cullin 4B)
- DVL1 (dishevelled segment polarity protein 1)
- DVL3 (dishevelled segment polarity protein 3)
- ELN (elastin)
- ENAM (enamelin)
- FGFR2 (fibroblast growth factor receptor 2)
- FGFR3 (fibroblast growth factor receptor 3)
- FZD2 (frizzled class receptor 2)
- GTF2I (general transcription factor IIi)
- GTF2IRD1 (GTF2I repeat domain containing 1)
- LIMK1 (LIM domain kinase 1)
- NOTCH2 (notch receptor 2)
- NXN (nucleoredoxin)
- POLR1C (RNA polymerase I and III subunit C)
- POLR1D (RNA polymerase I and III subunit D)
- PORCN (porcupine O-acyltransferase)
- PTEN (phosphatase and tensin homolog)
- RFC2 (replication factor C subunit 2)
- ROR2 (ROR family WNT receptor 2)
- RUNX2 (RUNX family transcription factor 2)
- SOBP (sine oculis binding protein homolog)
- TBL2 (transducin beta like 2)
- TCOF1 (treacle ribosome biogenesis factor 1)
- TWIST1 (twist family bHLH transcription factor 1)
- WNT5A (Wnt family member 5A)
